# indole-3-glycerol-phosphate lyase activity

Organism: Candida parapsilosis CDC317
Source: Gene Ontology annotations
Aspect: molecular function
Evidence codes: IEA electronic annotation

Catalysis of the reaction: (1S,2R)-1-C-(indol-3-yl)glycerol 3-phosphate = indole + D-glyceraldehyde 3-phosphate.

Genes annotated directly (1):
- TRP3 (bifunctional anthranilate synthase/indole-3-glycerol-phosphate synthase): enables, IEA

Identifier: GO:0033984
Parent terms: is a aldehyde-lyase activity
